Organism: Homo sapiens
Source: miEAA, miRTarBase mature

microRNAs (4):
- hsa-miR-324-3p
- hsa-miR-320a-3p
- hsa-miR-455-3p
- hsa-miR-615-3p

microRNA set: RAD23A
